Top 500 up genes for SARS-CoV-2 infection in Rhesus macaques at Group 2 dose in Bronchoalveolar Lavage at 14 DPI from GSE156701
Homo sapiens, Enrichr library COVID-19 Related Gene Sets 2021

Study: GSE156701
Set type: gene sets from coronavirus studies: infection signatures, host interactors and screen hits
Resource: https://maayanlab.cloud/covid19/

Genes (460):
A1BG, AADAC, ABCC10, ABCC3, ABO, ABTB1, ACAP3, ACSL3, ACSS2, ADAM15, ADAMTS15, ADAMTSL5, ADCK1, ADCY7, ADRA2A, AFG2A, AJAP1, ALDH18A1, ALDH1A2, ALDH5A1, ALDH6A1, ALOX15B, ALPL, AMZ1, ANKRD36,
AP5B1, APBA1, APBB1, AQP5, AQP9, ARHGAP40, ARRDC3, ASB4, ASS1, ATP11B, ATP13A2, ATP2C1, ATRN, AVIL, AZU1, B3GNT9, BAIAP3, BMP1, BMP7, BPIFB1, BRCA2, BUB1, C3, CA5B, CAMKK1,
CATSPER4, CBLB, CCDC142, CCDC87, CCKBR, CCNO, CCR2, CCS, CD177, CD180, CD7, CDC20, CDC20B, CDC42EP1, CDH3, CDK5RAP1, CDR2, CDYL, CDYL2, CEACAM5, CENPT, CHDH, CHRNA3, CHRND, CHST10,
CHST4, CHST7, CIDEC, CLCA1, CLCA2, CLEC16A, CLIP2, CLN8, CMA1, CMKLR1, CNIH2, COCH, COL3A1, COL4A1, COL4A2, CPM, CPT1A, CPT1C, CRAT, CREB3L1, CRTAP, CRTC3, CTPS1, CXCL14, CYBRD1,
CYP2B6, CYP2S1, CYP2U1, DCAKD, DFFB, DGKH, DHTKD1, DHX34, DIS3L2, DLEU7, DLG4, DLGAP5, DMBT1, DNAH14, DNAJC1, DNASE2B, DPP4, DQX1, E2F7, EIF2AK1, ENPP2, ENTPD2, EOGT, EPAS1, EPHA1,
EPHX3, ERC1, ERLN, ERP27, EVC, EVC2, EXD2, EXOC6B, FAM171A1, FANCC, FANCI, FAT2, FBXO10, FBXW8, FER1L5, FGD2, FGD6, FIBCD1, FKBP9, FLRT2, FLT3, FOCAD, FOXE1, FOXN4, FOXRED2,
FPR3, FRAT1, FRMD8, FRRS1, FUT2, GABRE, GABRP, GALNT10, GALNT7, GAN, GDPD2, GEMIN4, GFRA3, GHDC, GINS1, GJB1, GJB2, GP2, GPR157, GPRC5A, GPRIN2, GRAMD4, GRID2IP, GSTA5, GUCY1A2,
GZMA, GZMB, GZMM, H6PD, HECTD3, HES6, HGF, HHATL, HHIPL1, HIRA, HSD17B13, HSPA2, HTRA1, HYAL4, ICOS, IDH2, IFI44L, IFI6, IGFBP3, IGFBPL1, IL12RB2, IL20RA, INF2, IP6K3, IRAK1,
IRGC, ITGB6, KALRN, KANSL3, KCNA3, KCNK13, KDR, KLK11, KRABD2, KRT17, KRT6B, LAMB4, LARS2, LMF1, LMF2, LMX1A, LPCAT3, LPO, LRP11, LRRC8C, LRRN4, LUM, MAMSTR, MARCKSL1, MARVELD1,
MAST1, MBTPS2, MCCC2, MDM2, MFSD12, MGP, MLPH, MPDZ, MPO, MSTO1, MTA2, MTCL2, MTOR, MTPAP, MUC1, MUC12, MUC2, MVB12B, MXRA5, MYADM, MYH11, MYO7A, NAGA, NCAM1, NCKAP1L,
NDST2, NEK4, NFS1, NHEJ1, NIPAL3, NOS2, NPNT, NREP, NRP1, NUP205, OAS2, OAS3, OGDH, OLAH, OLFML2A, OPHN1, OR1K1, P2RX7, P2RY1, PADI1, PADI2, PADI3, PAPSS2, PAQR8, PCDH17,
PCDHGA3, PCMTD2, PCOLCE2, PCYOX1L, PDPN, PDPR, PDXP, PDZRN3, PHC3, PHKA1, PIGO, PIGR, PIK3R5, PLA2G2D, PLA2G7, PLAC9, PLBD2, PLD3, PLEKHH2, PLXNA2, PML, PNPLA2, PNPLA3, POLH, POLK,
POLR1B, POMGNT1, PP2D1, PPFIBP2, PPT2, PREP, PRF1, PRICKLE4, PRKCG, PRKD1, PROM2, PRSS8, PRTN3, PSG3, PTPRG, PYROXD2, RACGAP1, RADIL, RAI14, RANBP3L, RASD1, RBBP9, RBP1, RDH10, RETSAT,
RHBDL3, RNF26, RPS15A, RPS6KA4, RRM2, SACK1D, SAMD4A, SCAMP4, SCARA3, SCARB1, SDC3, SEC24D, SEMA5A, SERPINB11, SFXN2, SGPP1, SH3RF3, SHISA8, SIGLEC14, SLC15A4, SLC16A12, SLC17A5, SLC1A3, SLC22A3, SLC24A3,
SLC25A23, SLC27A1, SLC27A4, SLC2A10, SLC2A6, SLC35G1, SLC38A5, SLC38A7, SLC40A1, SLC46A2, SLC47A1, SLC4A11, SLC52A1, SLC5A1, SLC5A2, SLC5A7, SLC5A8, SLC6A4, SLC7A8, SLC9A1, SLCO1A2, SLFN5, SNX15, SNX27, SOAT1,
SPARC, SPDEF, SPRY2, SS18, STARD13, SYMPK, SYNDIG1, SYT5, TAS1R1, TBC1D16, TBC1D24, TBC1D4, TBC1D8, TCN2, TCP11L1, TECPR1, TERT, TGM7, TIMP3, TLE1, TM4SF1, TM6SF2, TMEM117, TMEM129, TMEM184B,
TMEM184C, TMEM209, TMEM255A, TMEM86A, TMT1A, TNFRSF11A, TNFRSF21, TOP3A, TOP3B, TOR1B, TOR4A, TP63, TPCN1, TRAIP, TREM2, TRIM16L, TRIO, TRIP6, TRMT2B, TRPM6, TTC38, TTC39A, TTPAL, TTYH2, TXNDC5,
ULBP2, UPK1B, UPK3B, USP38, UST, VANGL2, VSIG2, VSIG4, WDPCP, WDR72, WNT2B, XPNPEP3, XPO4, XPO5, ZCCHC12, ZFP36L1, ZKSCAN7, ZMAT3, ZNF100, ZNF227, ZNF354C, ZNF417, ZNF429, ZNF546, ZNF559,
ZNF573, ZNF586, ZNF619, ZNF621, ZNF792, ZNF829, ZNF836, ZNF879, ZP3, ZYG11B
